# afimoxifene

Organism: Homo sapiens
Source: Harmonizome dataset CTD Gene-Chemical Interactions
Set type: chemical
Association: gene-chemical associations by manual literature curation
Measurement: association by literature curation

A tertiary amino compound that is tamoxifen in which the phenyl group which is in a Z- relationship to the ethyl substituent is hydroxylated at the para- position. It is the active metabolite of tamoxifen. (Chemical Entities of Biological Interest Ontology, CHEBI_44616)

Genes (61):
- AR (androgen receptor)
- ERBB2 (erb-b2 receptor tyrosine kinase 2)
- GRB7 (growth factor receptor bound protein 7)
- PTHLH (parathyroid hormone like hormone)
- NR1I2 (nuclear receptor subfamily 1 group I member 2)
- TRIM25 (tripartite motif containing 25)
- NCOR1 (nuclear receptor corepressor 1)
- PTPN6 (protein tyrosine phosphatase non-receptor type 6)
- SHBG (sex hormone binding globulin)
- BCAR1 (BCAR1 scaffold protein, Cas family member)
- VDR (vitamin D receptor)
- GPS2 (G protein pathway suppressor 2)
- AKT2 (AKT serine/threonine kinase 2)
- IGF1R (insulin like growth factor 1 receptor)
- MAPK1 (mitogen-activated protein kinase 1)
- PCNA (proliferating cell nuclear antigen)
- ESR1 (estrogen receptor 1)
- ESR2 (estrogen receptor 2)
- CDH1 (cadherin 1)
- C3 (complement C3)
- CCND1 (cyclin D1)
- TBX3 (T-box transcription factor 3)
- MAPK3 (mitogen-activated protein kinase 3)
- ARNT (aryl hydrocarbon receptor nuclear translocator)
- CYP1B1 (cytochrome P450 family 1 subfamily B member 1)
- TRERF1 (transcriptional regulating factor 1)
- EGF (epidermal growth factor)
- STUB1 (STIP1 homology and U-box containing protein 1)
- NCOA2 (nuclear receptor coactivator 2)
- ERBB3 (erb-b2 receptor tyrosine kinase 3)
- GH1 (growth hormone 1)
- CCNE1 (cyclin E1)
- CYP3A5 (cytochrome P450 family 3 subfamily A member 5)
- PTPN11 (protein tyrosine phosphatase non-receptor type 11)
- VEGFA (vascular endothelial growth factor A)
- JAK2 (Janus kinase 2)
- AHR (aryl hydrocarbon receptor)
- EGFR (epidermal growth factor receptor)
- ARID5A (AT-rich interaction domain 5A)
- ESRRG (estrogen related receptor gamma)
- PPARGC1A (PPARG coactivator 1 alpha)
- PRCP (prolylcarboxypeptidase)
- GPER1 (G protein-coupled estrogen receptor 1)
- AKT1 (AKT serine/threonine kinase 1)
- MTOR (mechanistic target of rapamycin kinase)
- HDAC3 (histone deacetylase 3)
- CXCL12 (C-X-C motif chemokine ligand 12)
- CDK2 (cyclin dependent kinase 2)
- CYP3A4 (cytochrome P450 family 3 subfamily A member 4)
- SULT1A1 (sulfotransferase family 1A member 1)
- BCAR3 (BCAR3 adaptor protein, NSP family member)
- NCOA1 (nuclear receptor coactivator 1)
- LTF (lactotransferrin)
- TACC1 (transforming acidic coiled-coil containing protein 1)
- TFF1 (trefoil factor 1)
- JUN (Jun proto-oncogene, AP-1 transcription factor subunit)
- FOS (Fos proto-oncogene, AP-1 transcription factor subunit)
- FLT1 (fms related receptor tyrosine kinase 1)
- CDKN1B (cyclin dependent kinase inhibitor 1B)
- ESRRA (estrogen related receptor alpha)
- CYP1A1 (cytochrome P450 family 1 subfamily A member 1)

Link: http://ctdbase.org/detail.go?type=chem&acc=C016601
